CTD Gene-Chemical Interactions
Organism: Homo sapiens
Source: Harmonizome
Chemical-gene interactions curated from literature

AXL, CCND1, MET, SRC (GSK 1363089)
PTGS2 (SC 791)
GSTA3, GSTM2 (fenoprop; A monocarboxylic acid that has formula C9H7Cl3O3. (Chemical Entities of Biological Interest Ontology, CHEBI_34758))
CYP2D6 (O-demethyltramadol)
DRD4 (NRA 0160)
CSF3, IL6, TNF (Polyethyleneimine; A polymer composed of repeating ethylamine units. (Chemical Entities of Biological Interest Ontology, CHEBI_53231))
OPRD1, OPRK1, OPRM1 (cyclorphan)
GSTP1, HEXB, HRH1, IL4, KCNH2, SLC22A2 (Hydroxyzine; A N-alkylpiperazine that is piperzine in which the nitrogens atoms are substituted by 2-(2-hydroxyethoxy)ethyl and (4-chlorophenyl)(phenyl)methyl groups respectively. (Chemical Entities of Biological Interest Ontology, CHEBI_5818))
HTR6, PPP1R1B (Ro 4-6790)
OPRM1 (methylnaltrexone)
SLC22A2 (Bromhexine)
CASP3, FHIT, PTGS2, UGT1A3 (ponasterone A; A 2beta-hydroxy steroid that has formula C27H44O6. (Chemical Entities of Biological Interest Ontology, CHEBI_28135))
AHR (3-methylchrysene; A carbopolycyclic compound that has formula C19H14. (Chemical Entities of Biological Interest Ontology, CHEBI_82486))
GABRA1, GABRA2, GABRB2, GABRB3, GABRG2 (alphaxalone)
AGT, ATG5, BECN1, LEP, PTGS2, SOD2 (Thenoyltrifluoroacetone)
ABCB1 (nemadectin)
CASP3, CASP8, CASP9, CXCL8, NFKBIA, TNF (AS602868)
CCL11, CCR3, CXCL1, CXCL2, CXCR2 (antileukinate)
AKT1, GSK3B, RPS6KB1 (PI 620)
CYP2D6, CYP3A4 (desethylchloroquine)
AKR1B1, AKR1B10, AKR1B15, ALDH2, DHRS3 (Glyceraldehyde; An aldotriose comprising propanal having hydroxy groups at the 2- and 3-positions. It plays role in the formation of advanced glycation end-products (AGEs), a deleterious accompaniment to ageing. (Chemical Entities of Biological Interest Ontology, CHEBI_5445))
AS3MT (arsenotriglutathione)
SLC10A1 (Benzenesulfonates; Any arenesulfonate oxoanion in which the arene moiety is benzene. (Chemical Entities of Biological Interest Ontology, CHEBI_53348))
GLRA1, METAP2 (Butanols)
DHRS2, GSTM2, PPARA (Ketones; A compound in which a carbonyl group is bonded to two carbon atoms: R2C=O (neither R may be H). (Chemical Entities of Biological Interest Ontology, CHEBI_17087))
UCP2 (TEMPOL-H)
HRH2, IL12A, IL12B (amthamine)
LPL (etofibrate)
CHRM2, CHRM3, NGFR (ethylcholine aziridinium)
HRH2, HRH3, HRH4 (N-methylhistamine)
